Organism: Homo sapiens
Source: DSigDB
Evidence: kinase inhibitor profiling, Roche panel

Targets (1):
- ITK (IL2 inducible T cell kinase): Ki 10.0 nM

Compound: CHEMBL485556
